# 2-Methylacetoacetyl CoA thiolase deficiency

Organism: Homo sapiens
Source: Enrichr library Rare Diseases GeneRIF Gene Lists
Set type: genes associated with a disease
Resource: https://www.ncbi.nlm.nih.gov/gene/about-generif

Genes (10):
ACAT1, HADHA, NRG1, PEX7, TOR2A, HMGCL, ABCA1, HADHB, HSD17B10, UTS2R
